PCDHA4
Homo sapiens, Enrichr library BioPlex 2017

Set type: proteins that physically interact with the named protein or belong to its complex
Resource: http://bioplex.hms.harvard.edu/

Genes (24):
- LTBP1 (latent transforming growth factor beta binding protein 1)
- CISD2 (CDGSH iron sulfur domain 2)
- CNNM1 (cyclin and CBS domain divalent metal cation transport mediator 1)
- PCDHA1 (protocadherin alpha 1)
- LTAP1 (lipid transport auxiliary protein 1)
- RBSN (rabenosyn, RAB effector)
- PCDHA11 (protocadherin alpha 11)
- POMT1 (protein O-mannosyltransferase 1)
- LONP2 (lon peptidase 2, peroxisomal)
- PCDHA9 (protocadherin alpha 9)
- PCDHA12 (protocadherin alpha 12)
- MAP3K6 (mitogen-activated protein kinase kinase kinase 6)
- PCDHA7 (protocadherin alpha 7)
- UFSP2 (UFM1 specific peptidase 2)
- PCDHGC3 (protocadherin gamma subfamily C, 3)
- PCDHA10 (protocadherin alpha 10)
- TMEM223 (transmembrane protein 223)
- TMEM39A (transmembrane protein 39A)
- EIF2AK3 (eukaryotic translation initiation factor 2 alpha kinase 3)
- DDX11 (DEAD/H-box helicase 11)
- NMU (neuromedin U)
- CLSTN1 (calsyntenin 1)
- MAP7 (microtubule associated protein 7)
- SLC10A7 (solute carrier family 10 member 7)
